Organism: Danio rerio
Source: Alliance of Genome Resources curated wild-type expression
Aspect: zebrafish anatomy

Genes expressed here (8):
- dlx2b (distal-less homeobox 2b): (Larval:Protruding-mouth, RNA in situ) PMID:16534783
- dlx6a (distal-less homeobox 6a): (Larval:Protruding-mouth, RNA in situ) PMID:16534783; (Larval:Day 4, RNA in situ) PMID:16534783; 1 more
- dlx5a (distal-less homeobox 5a): (Larval:Days 7-13, RNA in situ) PMID:16534783; (Larval:Day 5, RNA in situ) PMID:16534783; 3 more
- dlx4b (distal-less homeobox 4b): (Larval:Day 4, RNA in situ) PMID:16534783; (Larval:Protruding-mouth, RNA in situ) PMID:16534783; 1 more
- dlx3b (distal-less homeobox 3b): (Larval:Day 4, RNA in situ) PMID:16534783; (Larval:Protruding-mouth, RNA in situ) PMID:16534783
- dlx1a (distal-less homeobox 1a): (Larval:Day 4, RNA in situ) PMID:16534783; (Larval:Protruding-mouth, RNA in situ) PMID:16534783
- dlx2a (distal-less homeobox 2a): (Larval:Protruding-mouth, RNA in situ) PMID:16534783; (Larval:Day 4, RNA in situ) PMID:16534783
- dlx4a (distal-less homeobox 4a): (Larval:Protruding-mouth, RNA in situ) PMID:16534783; (Larval:Days 7-13, RNA in situ) PMID:16534783; 3 more

Structure: retroarticular  process
A protrusion of cartilage at the posteroventral tip of  Meckel's cartilage that gives rise to the retroarticular.
Identifier: ZFA:0005904
Parent terms: is a anatomical entity; is a cartilaginous projection; part of Meckel's cartilage
